Gene list: Pleoconial Myopathy
Species: Homo sapiens
Database: Enrichr library GeDiPNet 2023
Set type: genes associated with a disease
Resource: http://gedipnet.bicnirrh.res.in/

Genes (9):
VDAC1, RRM2B, CAMKMT, IL1A, IL1B, IL6, TNF, FDX2, MT-TW
